# Corneal dystrophy

Organism: Homo sapiens
Source: Enrichr library Jensen DISEASES
Set type: genes associated with a disease
Resource: http://diseases.jensenlab.org/

Genes (16):
- FBXO7 (F-box protein 7)
- GCDH (glutaryl-CoA dehydrogenase)
- KRT12 (keratin 12)
- KRT3 (keratin 3)
- KRT80 (keratin 80)
- LCAT (lecithin-cholesterol acyltransferase)
- MIR184 (microRNA 184)
- OPTN (optineurin)
- PFDN6 (prefoldin subunit 6)
- SAT1 (spermidine/spermine N1-acetyltransferase 1)
- SECTM1 (secreted and transmembrane 1)
- TACSTD2 (tumor associated calcium signal transducer 2)
- TBCD (tubulin folding cofactor D)
- TGFBI (transforming growth factor beta induced)
- UBIAD1 (UbiA prenyltransferase domain containing 1)
- ZEB1 (zinc finger E-box binding homeobox 1)
